AHCTF1 (AT-hook containing transcription factor 1)
Homo sapiens, ChEA3 tissue library, all tissues

Content: genes co-expressed with the factor in samples of this tissue

Co-expressed genes (300):
NUP98, NUP153, PRKDC, CNOT1, IPO7, RNF169, NUFIP2, RANBP2, TRIP12, HNRNPU, NUP205, ALMS1, TASOR2, LRPPRC, HEATR1, MED13, ICE1, TPR, KPNB1, TOPBP1, CKAP5, XPO1, EIF4B, SP1, TCF20,
C2orf78, ATAD2, ARHGAP11A, HUWE1, EIF3A, USP25, SELENOI, UBR4, UBR5, ETF1, RP5-1042K10.12, ANLN, RP11-1109M24.13, DHX9, RP11-527L4.9, SLK, CHML, SMG1, UGGT1, DDX21, ACIN1, AKAP4, U51561.1, ASCC3, PSME4,
USP24, RAD23B, XPOT, PTPN11, CCNT1, LMNB1, NSD1, ATP11B, HSFY1P1, EIF4G1, C21orf140, TRAPPC10, GIGYF2, STRN, EIF3B, UHMK1, SMCHD1, RAD21L1, CANX, BLTP2, RP11-98J23.1, USP7, ERBIN, UBQLN1, BIRC6,
GCN1, PICALM, MKI67, PANK3, CLTC, PRPF8, ASB12, ANAPC1, AFF4, ASPM, HSPA9, SMC4, TPX2, CHD4, EPRS1, PCNX1, CTAGE1, MDN1, SOFU1, ARFGEF2, ZFP91, WDR26, CRISP2, RP11-384K6.6, PTBP3,
INCENP, SPATA31A1, IPO5, MED13L, IGF2R, NUP58, CEP55, CEP350, NSUN2, ECPAS, TRRAP, PATL1, TNPO1, SPATA31A5, PDS5A, NIPBL, SP3, RALGAPB, HDGF, ESYT2, WAPL, SFPQ, RP11-249L12.1, CAPRIN1, KTN1,
UBE3C, MS4A14, LRRC37A12P, GTF2IP12, KDM3B, NCAPG2, GSPT1, ZC3H11A, SYNCRIP, IQGAP1, SUMO1P1, HECTD1, HIPK1, NOLC1, IARS2, LRRC37A4P, RIF1, NCAPD2, KIF5B, DIAPH1, WNK1, SLC38A2, ASXL2, BAZ1B, CDK5RAP2,
LRRC59, NR2C2, RCOR1, PIP5K1A, UTP20, CHD1, LRBA, FSCB, OPA1, SERBP1, TEX55, YBX1, BAZ1A, CUL3, CDK12, RIC1, CSE1L, PLCG2, RP13-254B10.1, G3BP1, ATR, SPATA31C2, USP34, SMARCC1, EP300,
LRRC74A, POLA1, SPAG5, LARP4, USP32, RBM27, NCAPD3, TPD52L3, C11orf42, SPATA31C1, LARP1, LRTM3, RP11-266L9.3, TMPO, ZNRF4, DYNC1H1, NIN, KIF2C, RAD21, UBP1, SRPK1, SSRP1, TRMT5, FAM120A, NOP9,
QSER1, RBM12, DIDO1, OSBP, SMG7, DEPDC1, ADAR, TRIM42, NAA50, CEP295, ARFGEF1, EXO1, DDX42, KIF20A, HYOU1, RLIM, MTOR, UBA2, TUT7, DCAF1, GTSF1L, RACGAP1, CCNA2, KIFC1, SF3B3,
AGFG1, HSPD1, CPAP, HNRNPL, KIF14, SOX30, PPP4R3A, TSSK3, CTA-246H3.8, SPATA31A3, ANKRD17, BUB1B, RBM15, BAZ2A, BACH1, ECT2, STT3B, FXR1, RP11-848G14.5, TCP11, NOP14, CALR3, MCM4, CPD, SACS,
CDC27, CCT5, TNKS2, NCAPG, ZDHHC20, TOP1, SUPT6H, TOP2A, PDCD11, JMJD1C, HDLBP, CD2AP, RELL1, BIVM-ERCC5, PRC1, ZNF592, ARHGAP35, CEP152, YOD1, CEP192, ASXL1, MTFR1, ZBED6, AL109923.1, IARS1,
MEX3C, PRM2, SMC1A, OXSR1, CCDC47, PTAR1, OSBPL8, NOTCH2, TBC1D3F, MAPK1, MTPN, HTT, URB1, KNTC1, DHX15, ZIM2, CAD, NSD2, PIK3C2A, NDC1, RGS22, ACTR2, DDX17, LMNB2, VWA8
